Organism: Mus musculus
Source: miEAA, miRTarBase mature

microRNAs (33):
- mmu-miR-1195
- mmu-miR-142a-5p
- mmu-miR-1983
- mmu-miR-1b-5p
- mmu-miR-297b-3p
- mmu-miR-298-5p
- mmu-miR-3089-5p
- mmu-miR-329-3p
- mmu-miR-340-5p
- mmu-miR-362-3p
- mmu-miR-381-3p
- mmu-miR-412-3p
- mmu-miR-466a-3p
- mmu-miR-466b-3p
- mmu-miR-466c-3p
- mmu-miR-466d-3p
- mmu-miR-466e-3p
- mmu-miR-466f-3p
- mmu-miR-466i-3p
- mmu-miR-466l-3p
- mmu-miR-466m-3p
- mmu-miR-466n-3p
- mmu-miR-466o-3p
- mmu-miR-466p-3p
- mmu-miR-467g
- mmu-miR-539-3p
- mmu-miR-665-3p
- mmu-miR-669f-3p
- mmu-miR-669i
- mmu-miR-669j
- mmu-miR-669m-3p
- mmu-miR-709
- mmu-miR-804

microRNA set: Zfp874b
